Organism: Saccharomyces cerevisiae S288C
Source: Saccharomyces Genome Database phenotype annotations

Genes whose perturbation gives this phenotype (2):
- ADY2 (Ady2p): unspecified, classical genetics PMID:17233767
- ATO2 (putative ammonium permease ATO2): unspecified, classical genetics PMID:17233767

Phenotype: resistance to chemicals: normal (acetic acid)
Parent terms: is a resistance to chemicals: normal
